# Chemerin Protein, Human

Organism: Homo sapiens
Source: Enrichr library PhenGenI Association 2021
Set type: genes mapped to variants associated with a trait
Resource: https://www.ncbi.nlm.nih.gov/gap/phegeni

Genes (9):
CHCHD3P2, EDIL3, GRM8, OR10J8P, OR10J9P, PI16, PSMA7P1, PTCH1, RPL31P48
